# CID 660258

Organism: Homo sapiens
Source: DGIdb

Targets (4):
- RAB9A (RAB9A, member RAS oncogene family): DTC
- NPC1 (NPC intracellular cholesterol transporter 1): DTC
- GLP1R (glucagon like peptide 1 receptor): DTC
- TP53 (tumor protein p53): DTC
